GO term: synaptic membrane
Species: Danio rerio
Database: Gene Ontology annotations
Description: A specialized area of membrane on either the presynaptic or the postsynaptic side of a synapse, the junction between a nerve fiber of one neuron and another neuron or muscle fiber or glial cell.
Identifier: GO:0097060
Parent terms: is a plasma membrane region; part of synapse
Child terms with annotated genes: dendritic spine membrane (7); presynaptic membrane (45); postsynaptic membrane (177); presynaptic active zone membrane (6); presynaptic endocytic zone membrane (1); extrinsic component of synaptic membrane (1); postsynaptic specialization membrane (73)
Aspect: cellular component
Evidence codes: IBA biological aspect of ancestor; IEA electronic annotation; ISS sequence or structural similarity

Genes annotated directly (1):
- ninj1 (ninjurin 1): located in, ISS; IEA

Genes annotated directly: located in, IEA (15):
adgrl1a, adgrl1b, adgrl2a, adgrl2b.1, chrna10b, chrna3, chrnb2, chrnb5a, chrnb5b, kcnk1b, lrrc4.1, lrrc4.2, lrrc4ba, lrrc4bb, lrrc4cb

Genes annotated directly: is active in, IBA (4):
- adam10a (ADAM metallopeptidase domain 10a)
- palm1b (paralemmin 1b)
- palm1a (paralemmin 1a)
- pnoca (prepronociceptin a)

Further genes annotated to more specific terms (196):
abhd17aa, abhd17ab, abhd17c, adam22, adam23b, adgrl3.1, ank2a, ank2b, ank3a, ank3b, asic1a, asic1b, asic1c, atad1a, atad1b, atp6ap2, cacna1c, cacng2b, cacng3b, cacng4b, cacng5a, cacng7a, cacng8a, cacng8b, caly,
cdh2, chrm1a, chrm2b, chrm3a, chrm3b, chrm4a, chrm4b, chrm5a, chrm5b, chrna1, chrna10a, chrna11, chrna2b, chrna4a, chrna8, chrna9a, chrna9b, chrnb1l, chrnb4, chrne, chrng, clstn1, clstn2a, clstn2b, clstn3,
cspg5a, dagla, dlg1a, dlg1b, dlg2, dlg4b, dmd, efnb2a, efnb3a, elfn1a, elfn1b, elfn2a, erbin, faim2b, gabbr1b, gabbr2, gabra1, gabra2a, gabra2b, gabra3, gabra5, gabra6a, gabra6b, gabrb1, gabrb2a,
gabrb2b, gabrb3, gabrb4, gabrg1, gabrg2, gabrg3, gabrr1, gabrr2a, gabrr2b, gabrr3b, gad2, glra1, glra3, glra4a, glra4b, glrba, gper1, gphna, gphnb, gpr158a, gpr158b, gpr179, gria2a, gria2b, gria3a,
gria3b, gria4b, grid1a, grid1b, grid2, grid2ipb, grik1a, grik1b, grik2, grik3, grik4, grik5, grik6, grin1a, grin1b, grin2aa, grin2ab, grin2ba, grin2bb, grin2ca, grin2cb, grin2da, grin2db, grin3a, grin3ba,
grin3bb, gripap1, grm1a, grm1b, htr3a, iqsec3a, iqsec3b, kcnb1, kcnc1b, kcnc3a, kcnc3b, kcnd1, kcnd2, kcnd3, kcnma1a, kctd12b, lrrc7, lrrtm1, lrrtm2, lrrtm4l1, lrrtm4l2, neto1l, neto2a, neto2b, nlgn2a,
nlgn4xa, nrxn1a, nrxn1b, nrxn2b, nrxn3a, nrxn3b, otofa, otofb, pcdh8.1, pi4k2a, picalmb, plppr4a, prrt1, pycr1a, rab3gap2, rims3, rph3ab, scrib, shank2b, shank3b, shisa7a, shisa7b, shisa9a, shisa9b, si:cabz01090165.1,
si:ch211-132f19.7, si:ch211-251b21.1, si:ch211-264f5.8, si:ch73-334d15.4, si:dkey-206f10.1, slc5a7a, slc5a7b, slc6a2, slc8a2b, slitrk1, slitrk3b, sorcs2, srgap2, syt7a, syt7b, tenm2a, tenm2b, utrn, zc4h2, zdhhc17, znrf2b
